Organism: Homo sapiens
Source: miEAA, NPInter precursor

microRNAs (2):
- hsa-mir-196a-2
- hsa-mir-98

microRNA set: RP5-1112D6.4
